# phosphatidylinositol-3,5-bisphosphate binding

Organism: Saccharomyces cerevisiae S288C
Source: Gene Ontology annotations
Aspect: molecular function
Evidence codes: IBA biological aspect of ancestor; IDA direct assay; IMP mutant phenotype

Binding to phosphatidylinositol-3,5-bisphosphate, a derivative of phosphatidylinositol in which the inositol ring is phosphorylated at the 3' and 5' positions.

Genes annotated directly (14):
- ARC1 (Arc1p): enables, IDA PMID:16343487
- ATG18 (phosphoinositide binding protein ATG18): enables, IDA PMID:15103325; IBA
- ATG21 (Atg21p): enables, IDA PMID:15103325; IBA
- EGD2 (Egd2p): enables, IDA PMID:16343487
- ENT3 (Ent3p): enables, IDA PMID:14630930
- ENT5 (Ent5p): enables, IDA PMID:15107463; IMP PMID:15107463
- HSV2 (phosphatidylinositol-3,5-bisphosphate binding protein HSV2): enables, IDA PMID:15103325; IDA PMID:22704557; IMP PMID:22704557; IDA PMID:22753491; 2 more
- MGM1 (dynamin-related GTPase MGM1): enables, IDA PMID:19236101
- OSH6 (oxysterol-binding protein OSH6): enables, IDA PMID:16156791
- PMP3 (Pmp3p): enables, IDA PMID:26303201
- RGD1 (GTPase-activating protein RGD1): enables, IDA PMID:18845541; IMP PMID:18845541
- SSO1 (syntaxin): enables, IDA PMID:19502581
- TUP1 (chromatin-silencing transcriptional regulator TUP1): enables, IDA PMID:21536737
- VPH1 (H(+)-transporting V0 sector ATPase subunit a): enables, IDA PMID:31023825

Identifier: GO:0080025
Synonyms: PtdIns(3,5)P2 binding
Parent terms: is a phosphatidylinositol phosphate binding; is a phosphatidylinositol bisphosphate binding
